Organism: Homo sapiens
Source: Enrichr library DisGeNET
Set type: genes associated with a disease
Resource: https://www.disgenet.org

Genes (32):
SERPINB1, SEMA4D, CIITA, CRK, CXCL8, FGF2, RNF19A, CCR2, HSPB2, AHSA1, TNF, OSM, FCGR3A, MAPK3, IL17A, AIMP2, IL6, TNFSF11, MAPK14, MAPK1, CRP, HSPB1, GRAP2, HSPB3, MDK,
CCL2, CD14, IL1B, IL12B, POLDIP2, TLR4, CXCR2

Gene list: Periapical Periodontitis
